mitotic domain 10
Drosophila melanogaster, FlyBase phenotype annotations (phenotypic class, or the anatomical structure affected)

The largest of the mitotic domains. Between 55 and 65 minutes after mitosis 14 the cells of this domain invaginate to create the ventral furrow.

Identifier: FBbt:00000069
Synonyms: mitotic domain delta14-10
Parent terms: is a mitotic domain; part of stage 8 embryo

Genes whose perturbation gives this phenotype (1):
- trbl (tribbles): trbl<EP3519> PMID:10850494
